catalytic step 2 spliceosome
Schizosaccharomyces pombe, Gene Ontology annotations

A spliceosomal complex that contains three snRNPs, including U5, bound to a splicing intermediate in which the first catalytic cleavage of the 5' splice site has occurred. The precise subunit composition differs significantly from that of the catalytic step 1, or activated, spliceosome, and includes many proteins in addition to those found in the associated snRNPs.

Identifier: GO:0071013
Parent terms: is a spliceosomal complex; is a catalytic complex
Child terms with annotated genes: U2-type catalytic step 2 spliceosome (5)
Aspect: cellular component
Evidence codes: IBA biological aspect of ancestor; IEA electronic annotation; ISS sequence or structural similarity

Genes annotated directly (4):
- prp17 (Prp19 complex WD repeat protein Prp17): part of, IEA; IBA
- cay1 (cactin): part of, ISS
- SPOM_SPBP4H10.16C (phosphatase activator): part of, ISS
- whi2 (phosphatase activator): part of, ISS

Genes annotated directly: part of, IBA (35):
frg1, cwf29, cwf15, spf38, sap62, spp42, smf1, cwf22, smd3, ini1, fal1, sap114, cwf11, wdr83, prp22, smg1, cwf7, lsm3, lsm7, prp1, smd2, smb1, sap145, prp10, cyp1,
cdc28, cyp7, prp5, bis1, cyp8, prp28, cwf12, smd1, syf2, gih35

Further genes annotated to more specific terms (5):
cwf10, cwf4, cwf2, cwf3, cwf5
